Relations of Homo sapiens HCP5 in curated interaction databases, through Pathway Commons

HCP5 interacts with APP (BioGRID) [PMID 21832049].